Fatty acid metabolism
Homo sapiens, miEAA, miRPathDB KEGG mature

microRNAs (12):
- hsa-miR-4740-5p
- hsa-miR-378a-3p
- hsa-miR-1298-5p
- hsa-miR-551b-5p
- hsa-miR-1269a
- hsa-miR-124-3p
- hsa-miR-1269b
- hsa-miR-4466
- hsa-miR-4515
- hsa-miR-4474-3p
- hsa-miR-1288-3p
- hsa-miR-4766-3p
